RNA-binding protein and cell line: ELAVL1 K562
Species: Homo sapiens
Database: ENCODE eCLIP, as collected in the RBP Gene Set Collection v1.0
Content: genes whose RNA carries reproducible eCLIP peaks of the protein in the named cell line

Bound RNAs (2934):
ATF7IP2, CHD6, EIF3H, MARCHF6, NSUN6, TAMM41, PLCXD1, PIAS4, LINC01036, BCL2L11, COPA, LRRC47, C2orf68, TRAK1, PRKAR2B, DNAJA2, RCOR1, TMEM201, RSKR, SIPA1L1, NARS2, JADE1, SRPK1, ZNF283, TMEM209,
POLRMT, ZNF146, RSBN1L, LMNA, CTNND1, OTUD3, SLCO2B1, ILRUN, CENPI, CHD9, GOLGA6L9-OT1, SMPD4P1, CPPED1, TSC22D2, LAMP1, LINC02506, RAB1A, LINC02955, SLC19A2, HIBCH, RNF24, ZNF761, SMC4, ZFP36L2, FGFR1OP2,
TMED10, DPY19L1, HERC1, ZBTB34, CD164, ANK1, MED13L, SDC4, XPOT, DENND1A, CHD1L, ZC3H7B, CAB39, KCTD7, LINC01399, SAR1A, ADAMTS3, ABCC4, CCDC26, UBE2Q2, CYREN, ZWINT, IARS2, EIF4B, MACROH2A1,
ANXA2R-OT1, PEDS1-UBE2V1, TOMM22, SHCBP1, ZNF100, TK1, MRPS28, GATA2, VCF1, BOD1L1, KDM3B, RAB7A, G2E3, ABCE1, BIRC6, ARNT, NOL4L, DKC1, MIR548XHG, PSMB2, DYNLL2, TAF8, ZNF731P, XIAP, TCF12,
SNRNP48, GRK2, WDR13, CNOT7, DNMT3B, ZNF652, TMEM63B, ARID4B, TUSC3, MRNIP, CEMIP2, UBE2M, RLIM, MINDY4, LINC01572, AMMECR1, ZFC3H1, SRP9, MAVS, HEATR1, ASXL2, PAXBP1, BUB3, ARHGAP19, TPM1,
MORF4L1, MOSMO, SSBP2, RTF1, ABHD5, IPO11, FAM222B, ITM2A, FAM3C, FOXK1, SERINC5, STK24, CDC42SE2, ELP2, TRPC4AP, GTF2H3, SNRPD1, G3BP2, MTHFD2, UBAP2L, RANBP3, GET4, REV1, ANKRD52, MIER1,
USP9X, RNPS1, PPM1F, TMEM161B, PAK1IP1, HSPA14, LCORL, PDE8A, BRIP1, MIMS1, LARP4, ZC3H4, TAF15, SELENOI, TOP1, YIPF2, FERMT3, AFF1, SMURF1, ZNF24, AKAP19, TMEM87A, CPSF6, TASOR2, GM2A,
AHCYL1, LIX1L, OSBPL8, PEX26, GPBP1L1, KIF13A, LARS2, BCR, ZNF195, TCEA1, RLF, ESYT2, UCHL5, PYGO2, BST2, MAN2A2, POLR3E, TMEM167A, MPZ, ZNF800, RAB14, CFLAR, PICALM, DDX1, CSNK2A2,
NUP188, PPP2R5C, CLTC, COQ7, ETS2, EIF1AD, WRN, SIRT1, TFPI, UBE2N, RNF7, MTCL1, INAFM2, SH3GLB1, STRBP, RNF216, KRIT1, GIT1, LINC02977, RAB5A, MIR3171HG, UBAP2, TCF25, MTMR2, IQCB1,
ZNF280C, FASN, LRPAP1, EBP, ABCC5, CENPC, PPP1CA, ANO10, FEM1B, MICB, LMNB1, ZNF587, NFAT5, ICAM1, MTPN, CAPZA2, JARID2, PKP4, PTBP2, ZNF138, MAPKAPK5, SURF4, SLC35B4, ATP6V0A1, NEIL2,
HNRNPAB, TMPO, PHACTR4, SAYSD1, ORAI3, CDC14A, NUDT21, CANT1, PITHD1, GALNT1, DR1, TRIM56, RHEB, CBFB, ARHGAP6, HELZ, ATG12, MTOR, EDEM3, YTHDC1, EBLN3P, PARPBP, HIPK2, TNPO3, SOX6,
GOPC, TMEM165, TLE3, RASA2, ANP32E, NOL9, SLC25A37, NEMF, COTL1, LINC01287, CTNNB1, KIF5A, RYBP, ZNF721, RBBP5, GOLT1B, TMOD3, STEAP1B, MARK4, LINC03077, ZNF426, LSM14B, FH, OSBPL9, HM13,
MGC4859, AGO2, HMGB3, TRAPPC10, USP8, LINC00355, NSRP1, YY1, PLD5P1, NCDN, LRRC36, GIGYF1, ZFP91-CNTF, ZCCHC7, UBE2W, QNG1, RAP2B, NBL1, RPL41, ENO2, LYRM7, FDFT1, PPP1R12A, PDPK1, KMT2C,
SPECC1, BTNL9, LINC00958, ZNF212, GLS, BAG5, BICRAL, IFT25, B3GALNT2, PRCC, STAT3, UBR4, ZNF622, CCDC91, ARHGAP18, BUD23, CAPZA1, MINDY3, MASTL, CBR4, EXOSC2, NOM1, CUX1, BRWD1, NFE2L2,
ANP32B, AK3, ZZZ3, CDYL, PEAK1, TIMM50, RBMS3, PHIP, FOXN2, RAB4A, CDK2AP1, SPC24, SS18L1, CDCP1, SREBF2, NCSTN, RBM17, UBE2H-DT, PIAS1, SCAF4, DLEU1, BIRC5, PUM1, VPS29, SRPK2,
UTP11, USP47, ARK2N, SNHG32, TPM3P9, MAK16, ANXA7, NOL11, ZNF440, RBM4, UFL1, RAP1B, ARGLU1, PFKM, ZFPM1, NPEPPS, FAM120AOS, NLRP1, PTDSS1, H3-3A, IMMP2L, NDUFV2, CSDE1, VPS13A, CELF1,
NR6A1, FRYL, ZFP91, CLK1, PRKAR1A, N4BP2, TOMM20, IRGQ, AFF4, MAGEB2, PDCD6-AHRR, SNRPA, CDK6, NUF2, TENM1, DDX55, GLB1, DGCR2, UBE2Q2P2, TNFSF4, NDUFA5, FXR1, FGF13, STARD3NL, TM9SF4,
MAN1A1, MCM9, JPX, NAMPT, ASH1L, CMTM6, LAMTOR1, CEP152, TENT5C, LINC01524, NUP58, SF3B1, TBXA2R, FHIT, NBN, GUSB, SUSD1, RASA1, USP32, DCAKD, SMAD3, CALU, IGF2BP1, SELENON, PRIM2,
CAMTA1, ALG13, EIF4G1, FIP1L1, HS2ST1, RAB3GAP2, LEF1, SSB, AGPS, EHD2, ANKRD40, FAM193A, PID1, NUP133, DHX8, SAMD4A, CXXC5, NLK, TBC1D23, CDK19, SNX1, HNRNPA1, SKA2, VASP, EI24,
SOS1, EXOC1, FMC1-LUC7L2, EMC1, UBE3C, DAZAP2, PRKCSH, ARPC1A, ELK4, MARCKSL1, LRPPRC, LINC01087, C1QBP, WNK1, NCOA5, XPNPEP3, NUCKS1, CNOT9, RHOT1, AK2, NDRG3, WRNIP1, TIMM23B-AGAP6, RPL21, PRKDC,
GFPT1, BNIP2, ERP44, PYDC2-AS1, WASL, PFKFB4, MRPS27, YAF2, NFIA, B4GALT5, AGO3, BRD9, SS18, PBX2, DIP2B, ARHGAP11A, GRB10, ARPC3, HDAC2, YWHAH, SUCO, KMT2E, CBX6, AMFR, ELOVL6,
TPR, CTDSPL2, NBAS, FOXP1, GALNT5, FBXL18, SPEN, PITX1-AS1, NADK2, LINC03000, MACO1, MAPK1, MARCHF3, YBX1, DNAJC21, HERC4, AP1G1, SLC16A1, SCLT1, OGT, TIAL1, ECPAS, GAB1, ZFP36L1, PCNX3,
SNX9, FAM120A, RNF157, LBH, SRBD1, AGPAT3, CIZ1, ROCK2, SND1, DYNLL1, CDK9, MYBBP1A, SUMO1, REL, SGO1, ZCCHC3, ZNF37BP, MED13, TXNRD2, SMAP2, IMPA1, AGAP1, CEP192, SPIN4, DNAJC1,
HNRNPF, MOB1A, MIDN, NAPEPLD, RNF145, MACF1, ARRB1, HNRNPA3, VMA21, SLBP, RPS27L, SRSF11, EXOC6, BTF3, LBR, FANCB, DHX15, PPM1A, PKIB, CNN2, PALS2, PPIH, PACS1, SACK1D, EIF4G2,
ATF6, TRIM24, TMEM97, CTBP2, YTHDF3, RPP14, METTL2A, KLHL12, ZNF432, SLC7A1, EIF3E, PABPN1, SEPTIN11, C21orf58, EMSY, XPO5, ANKMY2, TFRC, NSUN4, BRK1, SGO2, ZNF275, INPP5B, CMIP, ZNF644,
ATP6V0E1, TJAP1, RAD18, RPS3, ATAD3B, AMBRA1, TOR4A, PHF21A, RPS15A, REEP3, SLC35B1, ZNF8, BBX, ARPC4-TTLL3, EIF4G3, AKIRIN1, YWHAG, SKA1, RPS6KB1, DDX17, ARID2, DYNC1I2, C1GALT1, ENTPD7, HIF1AN,
C11orf58, UGGT1, LTBP1, AIG1, ZNF292, PAIP1, ATF7, RNF138, PRH1, HACD3, NPIPB4, PRPF40A, FAM117A, NUP98, RPL37A, TMEM123, RNF44, ZNF445, CSK, ADAM10, ZNF37A, VAMP2, SUN1, NETO2, NUDT3,
ZYG11A, SRRM2, SSR3, LINC01278, PHF12, MARK3, TPP2, RAB21, MED14, ADNP, ARFGEF1, AP3S2, GLYR1, CEP104, ST8SIA6, EIF3K, CALR, MAPK14, MAP3K20, EXOC5, SNHG16, STAT5B, PRELID3B, SP1, RBM14,
IER2, USP24, SRPRB, HMGA1, SLC25A13, PTH2R, MAP3K2, ABL1, RPS10-NUDT3, EIF1, STK38, HIRA, PIM1, PAXIP1, CHORDC1, TXN, ROR2, GABRG3, RSU1, SNIP1, ASB1, SIKE1, ATF2, PSME4, TAS2R14,
PPP4R1, CDR2L, OGA, SLC25A42, SAP30, BMS1P20, SLC37A3, TNPO2, HAPSTR1, RAD51AP1, DTX3L, ATP6V1G2-DDX39B, HERC2, HNRNPA2B1, ANAPC5, ZMYND8, ZFAND3, CFDP1, FBXO42, EXOSC6, CHD4, HIBADH, TRIT1, CLNS1A, CLYBL,
NAA50, PRRC1, KCNJ6, DMXL2, RBM6, FANCD2, MEX3D, WDTC1, CRADD, MBNL1, BUB1B, MIR19A, MFN1, ATP11C, RPA2, MYH10, CEP83, GALNT2, KHDC4, SUGP2, WDR36, CLCC1, ADGRB3, GIPC2, TCEAL8,
SLC39A10, NSD2, NUTF2, CEBPB, PTP4A2, PNPO, KLHL36, RNF2, NUFIP2, MBTD1, FBXO3, CUL2, EXOC4, DENR, ARL5A, BLTP3A, ASAP1, CDKAL1, FUS, GALNT11, NUP153, ZNF780A, NKTR, OR2AT4, KMT2D,
ARL6IP1, GLG1, MTSS2, CHST11, GLUD1, PPP2R1B, TUG1, SPOPL, TMEM126B, MEAF6, SLC39A9, LARP1, GABARAPL2, HSD17B11, PTPN11, PIP4K2A, FOXK2, CANX, DYNC1H1, HACE1, H2BC6, WBP1L, TAF4B, LRIF1, LONP1,
CCDC14, CLASP2, ECHDC1, CPQ, ARHGAP11A-SCG5, LIMS1, EEF1E1-BLOC1S5, TAF1, ZNF74, PDCD10, FTO, ARHGAP17, MAP4, CREB3L2, RPIA, LUC7L3, MYLIP, MARK2, NPAT, DENND4A, FASTKD1, PRR14L, SAP30BP, UPF2, FNIP1,
ETV3, PRKAA1, SRSF6, DCP2, ALG6, C6orf62, EEF2K, ITGAV, MYRIP, RB1, HAT1, GLE1, NAA25, RIOK3, FRMD8, MSMO1, ABHD2, HSP90AA1, KNOP1, LAMTOR5-AS1, TENT4B, PAK2, SPATA2, TMLHE, HNRNPR,
ATP5MF-PTCD1, SNAP29, EPPK1, KLC1, PCBP2, SNRNP40, PDCD6, PPME1, TMEM38B, ADD2, WDR75, SCMH1, LRRC57, CALM2, HNRNPH2, GNB1L, CDK17, PIP4K2C, DSCR4, ST3GAL2, CLEC3B, ITCH, CENPH, DLGAP4-AS1, SPART,
SIPA1L3, LENG8, NUP43, GAPVD1, LSS, CSNK1G1, ARL8B, DIP2A, HSPA4, MTA2, RPRD1B, APAF1, ZSCAN12, SHOC2, SLC25A23, LATS1, MEF2C, SPRED2, MSANTD7, RPRD2, SLC30A10, REV3L, ADGRL1, MKNK2, HNRNPD,
RAPGEF2, ZNF8-ERVK3-1, VPS26C, STYX, STON2, MTFMT, INVS, AP2B1, ANKRD13B, YWHAE, HCG18, RIMOC1, KPNA4, MNAT1, SMC6, MTF2, TRMT11, RFFL, FBXW2, STAM2, NCOA1, DDA1, TTL, CDC42-IT1, ADSS2,
FBXW7, PTPN4, CYB5B, CREBBP, HDLBP, MLEC, CHP1, RDH10, SAMSN1, OR51B5, BARD1, TTI1, PRMT6, PPP1R3B, PRKAR2A, MAPKAPK2, TMEM184C, ARIH2, NRAS, MAP4K4, LARS1, NAV1, CHCHD3, PDHX, KCNJ14,
UBE2J2, SLC3A2, DGCR8, RPS25, LMAN1, MTREX, RIF1, RMI1, EIF4E3, CAST, PVT1, SLTM, MEF2A, INO80D, ATP5F1B, TSLIG1, MAPDA, HMGXB3, YTHDF1, IKBKB, EXOSC3, STK4, CEP350, SNX27, KDM6A,
CCNY-AS1, MSH5-SAPCD1, SBNO1, RCC1, MED15P9, TMED8, LRP12, MFGE8, MGAT3, VPS54, INO80C, TMEM135, SRRD, PFN1, XKR3, TRA2B, PPP1R2, ICAM5, ORC2, CPEB1, SP3, JUND, XRRA1, MKLN1, PPARGC1B,
OPA1, C6orf89, MXD1, DNAAF5, PLEKHA2, GABPB1, TMPPE, AVL9, LINC02616, NUS1, HAUS5, USP25, BCL2L13, MZF1, SUSD6, CUL3, SKP1, URI1, ACOX1, TPRN, GNAQ, XTBD1, TNFAIP2, RAB8B, ZNF273,
SDHAP1, CCDC47, DDX21, SFPQ, USP22, RPS27A, ELMOD2, NFIC, PSMB7, KDM6B, ABCA11P, LRBA, MAP3K4, TRA2A, PPP2R1A, CHRAC1, HNRNPA0, DHX9, PPP4R3A, RPS11, MDM2, GAB3, GOLIM4, SLC6A6, SGMS1,
DDB1, PARP1, GTF2I, EFCC1, TRIM44, RNF168, TMEM50B, UTP4, TMED7-TICAM2, PFDN2, PPP2R5A, SDE2, TOR1AIP2, TMBIM6, KIF11, VEGFA, SLC19A1, H4C8, BTAF1, FBXO10, AHCYL2, MCEE, SCHLAP1, MAP1B, MBOAT2,
PRDX6, ACSL3, ZNF730, PSMB4, SPAG9, RAB22A, GNAL, PUS1, Y_RNA, SLC25A25, MAP4K3, ANKHD1-EIF4EBP3, ZNHIT6, ZNF347, SLC29A2, C2orf42, ANKRD13A, GNPNAT1, ARL6IP6, DOCK8, RNF8, CACYBP, UFM1, KMT5A, ADIPOR1,
ELAVL1, RNPC3, IGF2BP3, ASPM, RNF217, ZNF254, HAUS2, CDS2, TANGO2, RRP36, B3GALT1-AS1, UTP15, VPS13B-DT, CHTF18, GID8, PPP6R2, BLOC1S3, NASP, NFATC3, S100PBP, AEBP2, EFCAB13-DT, CSTF3, EMP3, ODF2,
KDM2B, CCDC6, TMEM245, WDR27, SOD2, EIF3L, ADPGK, PCBP1, RAN, UBA2, STAT2, EXOC8, PPIL2, SPCS2, NCLN, MECP2, METTL8, CSNK1E, SLC71A1, SLC41A1, CEP295, CSTF2T, CYRIB, HIVEP1, CD2AP,
GANAB, HNRNPC, ATG16L1, VKORC1L1, NUP210, UBE2O, NAP1L1, MBD5, BRD3, SLC25A16, PPM1B, CEPT1, PRDX1, STAU2, CHPT1, LCLAT1, SNRPD3, PGRMC2, FAM114A1, EPC2, XPO4, SELENOF, MRPL19, ABO, UBE2E3,
USP31, BCAP29, GART, DPY30, CTB-1I21.1, SLF1, C18orf54, POGZ, COPG2, SH2B3, ZNF562, CKAP2, HSPA1B, OXCT1, ANKRD12, CRLS1, PDE4A, FCGR2A, PLCL1, FAM177A1, SINHCAF, NUTM2B-AS1, SNHG1, CDC27, MTMR1,
ADGB, HYOU1, JAK2, ALDH1A2, SLC18B1, ZBTB44, GLUL, TTBK2, PPP2R2D, LINC02864, NDUFS4, SEC63, THAP5, CSNK2A1, SSBP1, LNPEP, TAOK2, XPO7, NABP1, EDEM1, UHRF1, ZNRF1, WASF2, SCAF8, FAM13B,
MRAP2, SFT2D2, PPP1CB, PDE3B, CPNE2, FMNL3, CDC73, ZFR, ANKRD10, RTCA, CALM3, TOB1, HNRNPK, STK11, ACBD3, ATAD5, RSRC1, E2F3, STIP1, RBM14-RBM4, PSME3IP1, PPP3R1, DLG5, KRAS, THUMPD1,
CDC25A, CERS5, RAB11FIP1, CKB, QSER1, SMAD2, CRKL, ST13, LPGAT1, TMCC1, PHC3, WTAP, NPM1, ANO6, CCSAP, ZFYVE28, RBBP4, ZNF121, LINC01203, SLC2A1, TAF9B, XRN2, RABGAP1L, RBM27, FKBP1A,
ZNF808, C5orf24, RAB8A, SZRD1, MARCHF7, SETX, SAMD5, DTYMK, FUBP3, RBM39, ANLN, CPSF7, RBM28, B4GALT1, NDUFV3, ZNF207, SUDS3, G3BP1, LINC01355, NOVA1-DT, AGO1, C1RL, INTS3, MMS22L, DDI2,
IDH1, EZH2, SMARCAD1, GAN, UBE2G2, SBF2, GRB2, YARS1, NSUN2, ARID1B, LINC02566, BUB1, STXBP5, TNPO1, DTL, LDLRAD4, ZNF714, CPED1, NEMP1, DDX10, CHID1, PUDP, GARS1-DT, PPIG, NRDC,
DNAJC2, INSIG1, CMC1, KIF14, DNAJC24, CNOT11, RAC1, IVNS1ABP, WDR43, PSMD10, SLC12A2, SHTN1, SYNGAP1, PPM1H, ZBTB5, UBE2Z, SNX3, TCAF1, METTL4, GOLPH3, SNAP23, COQ10B, UBE3A, ENOSF1, DIAPH1,
SLC30A7, SRSF4, STAU1, SUPT3H, AHCTF1, COLGALT2, PCMTD1, SDCCAG8, ATP7A, ZNF726, ABCB10, CDC42SE1, ACTR3B, THSD1, TAL1, ATP1B3, TAOK3, NKAPD1, RINT1, ELP3, SLC35F5, FBXO30, RSBN1, LAMP2, ACTB,
TAF4, TMED4, IQGAP3, ANKRD10-IT1, MAGI3, GPBP1, RPL9, C5orf15, UTP20, TMEM106B, KANSL3, TMEM64, KIF5B, PTK2B, SPG21, SSBP3, PNPLA8, VWDE, NUDT19, TMED2, HNRNPH1, LUC7L2, KATNBL1, MEF2D, PDGFA,
RMND5A, AK4, AGAP3, TTC21B, RCOR3, AGFG2, ARID1A, DHDDS, PDS5A, GSE1, MAP3K7, DAZAP1, PRRC2C, FZD5, SNHG29, STRN3, AFDN, SETD5, ATAD2B, FANCC, TMEM170A, DNAJC25, BZW2, LINS1, ATP11B,
CASC3, ARPIN-AP3S2, VBP1, CCDC43, IST1, TSC22D4, PPP5C, SMAD4, IQSEC1, ALDH16A1, ANKIB1, SARS1, CCND2, ST7-OT4, OLMALINC, ATP6V0C, SRSF3, ATP6V0D1, SDAD1, MRPS25, RNF182, ZNF280B, METTL2B, ZFPM2, MICOS10-NBL1,
LINC02577, TET3, KSR1, MTCL2, RUBCN, KLHL18, CSPP1, LYRM4, ZNF267, TCF3, RCL1, PRKACA, REDIC1, NUP205, CLK4, IL20RB, TMED7, VPS13B, EXO1, TSPYL1, E2F2, PLPBP, PRC1, DHX36, MARCHF8,
HEMGN, GTPBP2, SEL1L, SLC25A24P1, TAF11, SMARCD1, PRPF38A, UHMK1, GRAMD4, PROSER3, PFKFB2, ACSL4, USP2, PITPNB, SENP6, GOLGA3, PPTC7, NAA15, ETNK1, GAL, ATF7-NPFF, SNRNP27, LAPTM4A, CAVIN1, CNOT4,
ZNF767P, ANKRD11, GRPEL2, KMT2A, PACRGL, APOBEC3C, RASSF3, TRAM1, AP3S1, GRAP2, RETREG3, EWSR1, FRG1DP, CHEK1, BHLHE40, CDK16, GNGT1, IP6K2, CDCA4, COLGALT1, NCOA6, ZBED6, CNOT10, UNC119B, TFG,
NDC1, NEAT1, PDXK, PPIP5K2, HOOK3, FGD5-AS1, RO60, SPIDR, WSB2, VPS36, DHX30, RHBDD1, CARD18, LONP2, RAB4A-AS1, QKI, CBX3, NONO, TRAPPC2, RNU7-1, PRR4, C1orf174, KCNK5, RB1CC1, ZNF12,
FANCL, UQCC1, RESF1, TSEN34, DLG3, YME1L1, GPI, MCCC2, DIAPH3, LRP6, STX7, PIAS2, LINC02882, ADK, ACTN4, NSD3, TXNRD1, PSMC2, NEK7, DMXL1, FAM193B, C22orf39, TMEM184B, EYA3, PAFAH1B1,
FRMD5, ARF6, RAD23B, FLVCR1, POFUT4, SEC24A, TMEM161B-DT, RASSF10-DT, TEAD1, ANKHD1, DHRS3, AMMECR1L, KLHL15, ARHGEF12, PANK2, SLC39A7, U2SURP, ZNF22, KBTBD11-OT1, FRS2, UIMC1, EIF4E, IREB2, CNEP1R1, PHTF2,
ENPP3, PHF7, QSOX1, MAGEA1, PLEKHB2, PPP1R14C, MAP3K1, AGPAT1, SRSF2, ELL2, RNY3, LINC00174, ADAR, PXN, REST, SPTLC2, GMPPB, ZNF175, EFCAB10, RDX, PRPF38B, ACSM3, NGLY1, MCM3AP-AS1, LINC01876,
FER, LINC02840, DAGLB, SUB1, MAPRE2, MAX, STK26, FAR1, DCTD, LEMD3, DMTF1, FUBP1, PTGFRN, DLD, SUZ12P1, ERCC2, SPPL3, TFR2, SLC20A1, YWHAQ, YWHAZ, CSE1L, CDC123, MTURN, PTPRK,
MEIS2, SLC33A1, LINC02987, KLHL24, WIPF3, SORT1, MIB1, EEF1E1, SELENOO, CCDC117, SLC25A40, MDM4, FAM20B, CCP110, LIX1-AS1, GAB2, ETFA, CEP170, TMEM267, CTCFL, P4HA1, PROSER2-AS1, GGCX, INTS2, NUCLEOLIN,
MTCH2, STAG2, ZNF451, SETD1B, PTMA, ZNF493, SPAST, MCU, RFC5, UBE2D4, ZNF518B, MIR4435-2HG, GDI2, ZNF700, KPNB1, LLGL1, LARP4B, NDUFAF2, MITF, CITED2, SLC25A21, H2AZ2, SLC38A2, ZKSCAN8, GTF3C2,
ARMC8, RAB3GAP1, NUP62CL, CREBZF, PPP4C, XIST, RAPGEF6, POM121C, ACTMAP, TPT1-AS1, ARRDC3, HBS1L, MED15, BROX, TMX3, FIRRM, KLHDC10, ZFX, SLC22A5, PPP6R3, EPM2AIP1, STOML2, OSBP2, GYPA, TMEM131L,
CUL5, MAPK6, KLHL11, PRKCA, SLC2A4RG, CCDC174, ARF4, RBM15, MMGT1, ZDHHC14, MYO1D, ZNF638, NFYC, MCM4, TBL1XR1, ATL2, NT5DC3, PTCD1, HNRNPH3, SENP2, TMEM248, COG8, CCNL1, BCL6, PPIA,
DIP2A-IT1, RBM20, MGRN1, PDCD4, CBFA2T3, GOLM2, FAT1, GNA11, FAM111A, RAB12, UBXN6, SYCP2L, MTG1, MAPK1IP1L, CLASP1, OGDH, GUCD1, UBR5, CBX5, RPL7, ZFAND1, CLIC4, PSPC1, DCAF12, RALGAPB,
PPP2CA, PHF10, UBR3, BRAF, RPS24, NAE1, COPG1, EGLN1, FLJ46284, NAP1L4, SAFB2, SSR1, RAB5B, MAZ, RBM3, FKBP14, PSMG2, SYMPK, ABHD15-AS1, MRPL42, KIAA1328, HCFC1, DYNC2I1, ZC3HAV1, SEPTIN7,
DSC2, PCM1, EPB41, NF2, LINC02476, CD46, HMGN1, ZNF740, AGAP6, ZC3H3, CHTOP, CPSF4, ACBD6, CABIN1, CHMP1A, TCF4, ACIN1, TBL1X, PSMD14, STAG3L4, NALF1, VPS37B, HUWE1, FBH1, DBF4,
PLAGL1, KPNA6, XRCC4, ELF2, PTP4A3, CEP85, VCL, C5orf22, PDS5B, SLC10A3, RBMX, TTC3, EPHB4, MEMO1, SLC7A8, KNTC1, RCC2, RPL38, UBAC2, USP15, UBE4A, MSL2, DENND5A, PA2G4, RAB5C,
PRELID2, CDV3, SPCS3, NSFL1C, CIP2A, ACER3, SRRT, UBA52, TGIF1, DENND5B, SATB2, RBM33, CRNDE, MAPK8IP3, NUP35, TFDP1, TMEM41B, PSTPIP2, SERPINB9, UBE2K, TLE5, DNAJC25-GNG10, ANKRD30BL, STAM, ATP2A2,
ZDHHC2, CD55, H2BC15, PLBD2, ARF5, TFAP4, ZNF420, SUMF2, STRN4, ADNP2, CR1L, CSRNP1, GATAD2B, SLC48A1, FANCI, USP42, SSX1, DOLPP1, XRN1, COA1, ORC4, SERF1B, UBR2, EPHX2, TUBA1C,
KDM2A, ZBTB43, FAM91A1, INTS9, FAR2P4, TRIM8, PIK3CB, CWC15, GRWD1, NPLOC4, NET1, ABCC1, RSL1D1, EIF4EBP2, LIN28B, EEIG2, ZMYM2, NCAPG, OLA1, CCAR1, NUP155, GEMIN5, CENPK, RRM2B, CCDC88A,
CDC42, CUTC, SERPINH1, MLX, YBX3, DDX19A, MT1X, SACM1L, PRMT3, MISO1, PBRM1, TAPBP, SPG7, TMX1, CDCA8, KDM1A, CUL4B, MRPS16, TPST2, MAN1A2, NACC2, RNASEH1, XACT, FAM76A, HYCC2,
NUP42, ING3, GTF2F2, KHSRP, ZNF621, FCHO2, AEN, SH3GL3, STIL, RPL18, KLF16, PGPEP1, ZC3H15, CTNNBIP1, TICRR, TFAM, EEFSEC, UBP1, HMGN2, SLC35F2, PKN2, COG5, PPP1R15B, CCDC18-AS1, RC3H1,
ZFAND6, DUT, EFCAB14, RALA, CCNT2, AHDC1, RIMKLB, EIF5AL1, PRRC2B, GUSBP18, DDX6, RPF2, FAM230C, SF1, PTPN18, ATF6B, DNAJC6, ERCC6L2, DNAAF2, CRK, BCOR, PIK3CA, SLC71A2, AKT2, FCHSD2,
FBXL4, SLC12A2-DT, NDUFA9, TENT2, BNIP3L, F11-AS1, TEX10, LINC01090, QPRT, ATRX, RAD51C, PRDX6-AS1, TMEM59, MBD3, BMS1P4, MDN1, ZNNT1, PAN3, HERC2P2, RMND5B, RTN3, YIPF5, EEF1AKMT3, EIF5A, PDF,
XPO1, PUM2, BCAT1, PLEKHA3, ZNF678, HTD2, TTC19, HP1BP3, ATG4D, BCL7A, MYC, DCAF17, HELLS, STK35, SEC31A, PSMD12, WIPI2, SASS6, GOLGA4, SMNDC1, PLAGL2, MICOS10, ANP32A, MAPK8, PPP1CC,
WDR33, PSMD5, RANBP9, IKZF5, ZNF518A, SPN, NR3C1, ZEB2, SLC25A24, SGTA, JMJD6, DUSP9, HIGD1A, ARL4A, MTDH, DLG1, HSP90B1, SEPTIN7P13, TOMM5, INTS6L, NCALD, SMARCA5, ZNF217, BCL2L2-PABPN1, POLQ,
TNKS, ELOVL5, CORO1C, ZNF512, NFIX, FAF1, KLHDC4, SLC22A4, MIR497HG, TTN-AS1, HK2, NSMAF, SPTLC1, TBC1D22B, MEAK7, DLGAP4, RAB6A, GOLPH3L, LRRC8D, SEC61G, ETV6, BAX, PTPN1, RC3H2, H2BC11,
VAPA, CUL1, TRIB2, GTF2E1, CSNK1A1, CNP, ZBTB39, EIF5A2, STT3A, BPNT2, TRPM7, CTTN, SPTA1, PHACTR2, INMT-MINDY4, HNRNPL, MFAP3, SEC22A, TRAF2, RARS2, RIC1, STK3, SPDYA, FNTA, ARF3,
PON2, HBE1, DCUN1D5, TENT4A, CCAR2, HYCC1, BAG4, PPAT, USP33, TOP2A, OSTF1, TUBB, STT3B, THRAP3, RNF169, MAST2, OSBP, LINC01194, CASP10, SDK1, FSCN3, BRPF3-AS1, CCM2, TNFRSF1A, RPN1,
LINC00383, ECT2, DNM2, WDR4, CKAP5, NORAD, BAZ1B, CLN6, ZC3H11A, NELFA, SNRNP200, ARHGAP19-SLIT1, SLC25A3, VPS13D, NUP54, PEX19, ANKRD17, NACC1, CHIC2, USP14, SRP54, RBPJ, ZRANB3, POMK, ZNF326,
VRK1, KHDRBS1, ALYREF, N4BP2L2, RANBP1, REXO1, ATP8B2, MIR17HG, PDCD6IP, SMAP1, GARS1, RBM12B, PTK2, CNOT2, CEBPZOS, CHAF1A, DCAF16, RPE, KIF18A, WDCP, PSMD11, USP48, TMEM164, SETD1A, BTF3L4,
LINC01169, PCDH9, IKZF1, TMA7B, RPL23, RSF1, LDAF1, EIF5B, C1orf198, ZNF124, TXNL4B, EFHD2, RSRC2, ZNF595, CARNMT1, WARS2-AS1, ITFG1, HNRNPLL, ATP6V0A2, NUP214, PPP2R2A, CIRBP, CELSR2, PFAS, ERGIC1,
FNBP4, RBL1, SRRM1, MED20, RERE, PTBP3, LINC01446, ARL5B, AMOTL1, LINC01029, TMEM33, BMS1P4-AGAP5, EIF1AX, VMP1, GIGYF2, POU2F1, GTF2A1, PIEZO1, DOCK2, SQLE, PPHLN1, HECTD4, NUP85, LYPLA1, YES1,
TRIP10, ATP6V1A, FECH, EIF2S3, LARP1B, MIRLET7A1HG, CENPO, PHACTR1, MYB, DHX35, FMR1, DNMT3A, R3HDM1, RIT1, APLP2, GMDS-DT, LCOR, LSR, SAFB, NDUFS1, ARIH1, NBEAL1, PRR16, DEK, RFWD3,
PYURF, KAT6B, TFCP2, VCPIP1, USP16, KDM4C, ARL15, SPRED1, SENP5, MYO19, HNRNPU, KANSL1, MORC3, NCK1, UMPS, ISCU, TMEM183A, MOB3B, CLSPN, TTC28, LIMD1, CNST, POLR2M, NMT1, IDH3A,
MYSM1, POLR2B, SMIM7, SCAND3, TMT1A, TULP4, SLC45A4, MYADM, BCLAF1, PPP1R10, CENPE, NOC2L, ERBIN, SERTAD2, YOD1, RBM15B, TTC17, SLX9, SEPTIN2, MTMR4, ALKBH5, GINS1, NCOR1, TJP1, LINC01418,
LYSMD1, RRP15, RTN4, ZNF718, MLLT6, FKBP9, RRM2, RAP2C, TET1, RPS6KC1, AMD1, RAB23, MRPS30, ZNF496, CLPX, BMS1, SREK1IP1, RNFT2, RMND1, DPP8, STX6, CENPA, ARPP19, CCNY, BRWD3,
TM9SF3, SET, CBL, MED23, TASOR, SMU1, EPIC1, ACVR2B, HUS1, UBA6-DT, MCM10, KLF3, NOCT, POLR2J4, UVSSA, MAGT1, CSNK1G3, CNIH1, NDUFA10, RNGTT, MSH5, WSB1, EIF2AK2, FXN, RBM12,
METAP1, MORF4L2, COX7A2L, BACH1, BPTF, CEP44, AKAP11, USP3, MRPS6, ERO1A, TRIM58, RPRD1A, CCNF, GNAS, TBC1D32, MID1IP1, GS1-600G8.3, ANAPC7, GABRE, CD46P1, ICE2, H2AC6, MCF2L2, USP34, ST7,
FBXL20, DCAF6, PLCB3, MTR, LDLR, LINC00534, RNF19A, CMSS1, VPS26A, ZMPSTE24, UBXN7, CAPRIN1, METAP2, OXSR1, DESI2, ARFRP1, SUZ12, TGOLN2, SRSF5, CEP135, SLC25A46, PARAIL, RSPRY1, NHLRC2, CAMKMT,
ANGEL2, SRSF1, SREK1, ATXN2, PRKCE, DAP3, IGF2BP2, GALNT7, CDC45, MAML2, FAM217B, APOOL, SEC22B, NSL1, ABI1, CGGBP1, DEAF1, GSR, CDK1, RBM26, SMCHD1, NIPAL3, R3HDM2, PPP4R3B, CTNNA1,
SYNCRIP, ING1, DFFB, GATAD2A, EXOSC7, GLUD1P3, FOXJ3, SMARCC1, TGIF2-RAB5IF, SPTBN1, FOXO3, LINC03009, OTULIN, PPP1R37, CD59, RHAG, AP2A1, MRFAP1L2, STMP1, ATXN7L3B, FEM1A, SETD2, ARPC4, FLCN, CCT2,
HSP90AB1, LINC00963, HIC2, GTPBP10, HNRNPDL, KAZN, SCFD1, NDST1, EHMT1, STX2, YTHDF2, PCF11, SSU72, WDR59, DNAJC3, TRAPPC6B, SLC35D4, ZNF611, KDM4B, PANK3, TNFAIP8, GSPT1, TPM3, CEP120, SEMA4B,
RAB18, CRTAP, SH3BGRL2, POM121, RICTOR, MIR4307HG, MOB3A, GEN1, LINC00923, ARPC5, SRSF8, DNAH14, HNRNPM, PTEN, PHKB, ADGRV1, NAA11, LINC00662, USP10, PPM1G, TOP2B, MIR3667HG, IRF2BP2, TMEM168, ZMYM4,
TDRD3, ARID3A, UAP1, DHX33, PRKRIP1, MTPAP, KDM5C, ZNF655, RAP1A, BAZ2A, TIMM23, TNRC6A, TIA1, RPSA2, FNDC3B, SLC35F6, POLA1, SDC3, NAPB, NCOA3, WAC, CDC6, GOSR1, ERF, DARS1,
LMBR1, DAG1, ENSA, WDR26, DYRK3, HDAC4, ACLY, ATF7IP, ZDHHC9, ERLIN2, ACTR3, SNORC, HNRNPA1L3, DNAJC13, ZBTB41, ZNF841, SLC30A6, FAM178B, SAMD8, SMG7, PRMT2, CDC42BPA, DUSP7, PRKCB, EIF3B,
UBE2T, PURA, PARD6B, UBE2L3, HIPK1, SHISA5, PIGY, MRPL44, PTBP1, ZNRF2, XPR1, ACAP2, EIF2B3, DCUN1D1, STXBP4, EZR, CHD2, AKNAD1, DNAJC16, ARCN1, SERBP1, PDZD8, PLXNB3-AS1, AKAP8, SLC25A51,
ANKRD28, SHPRH, IARS1, KIF21B, LNPK, MRRF, AFG2A, SLC9D1, PI4KA, ASXL1, TRIM33, ZNF460, ZNF780B, ERH, ADAT2, TBC1D5, CMPK1, LYPLAL1, PTP4A1, RUFY2, CRYBG1, SIK3, UBE2G1, EPS15, QRICH1,
GMCL1, VPS13C, KIAA1586, DPH6, EAPP, P2RY1, JMJD1C, ATL3, RTL10, CTBP1, PLEKHF2, TRG-AS1, ZNF609, UBN2, PDIA4, TNRC6B, CHMP1B, SASH1, RPL27A, CDK2, GALK2, NF1, SREBF1, MAD2L1, SHROOM3,
MOB1B, NFXL1, RHOBTB3, RFC4, FNDC3A, RPTOR, ESYT1, BLVRB, ERMAP, PTPRS, PHF14, BRD2, CPNE1, RFX7, SLC43A3, TCERG1, SLC23A2, DCTN5, NCAPG2, OAZ1, CCDC12, LEPR, GABBR1, FAM13A, GON4L,
F11R, PAFAH1B2, SIAH1, SORCS3, AKAP9, BRCC3, RPAP3, CWF19L2, PGGT1B, XPC, PRR15-DT, ZNF160, AGPAT5, LSM14A, DCUN1D2, PPP4R2, DNAJB4, ZNF271P, NIPA2, NAPG, CSTF1, C10orf95-AS1, CIT, CHD1, HBG2,
RSRP1, TOR1A, KCMF1, PER3, SON, UBA6, SLC5A3, INTS7, ATP13A3, TMTC3, SRFBP1, MELK, HLTF, MATR3, API5, TBP, HMG20A, NCAM2, NCKAP1, SFR1, FKBP5, LINC00630, YTHDC2, PRRC2A, RREB1,
EAF1, BECN1, MTX2, TMC6, CCNB1IP1, NMD3, TRAP1, COP1, POLR2D, SKP2, SUPT20H, C12orf57, LINC01694, BMP2K, COPS2, RBM25, ZBTB35, HEPH, PTGES3, NIPBL, MLLT10, CDK13, UBBP4, FTX, EVI5,
STARD7, TSPAN14, COA6, RAVER1, SCD, CLN8, GRIPAP1, PI4K2B, PNPT1, ARL2BP, USO1, KIF21A, DDX39B, DYRK1A, RPS10, ZNF557, TLK1, CNOT1, UGCG, PDSS2, MPZL1, USP12, POLR1A, LIN7C, SAR1B,
RBM8A, SLC2A3, ASPH, AREL1, ZNF701, EIF2S1, LIG3, RBX1, KCNQ5, ORC5, JPT1, ZNF706, SLC4A7, TESMIN, ZNF28, PPA2, UBE2E1, RAD51B, RAB2B, LETM1, UGDH, STIM1, UBE3D, PIM2, RNF19B,
ATXN2L, SNHG12, RPL26, NCR3LG1, TPTEP1, CCDC144NL-AS1, HMBOX1, TCF20, KDELR2, AGFG1, MACC1, BRD4, GPR160, GLOD4, SFXN1, SMS, MYL4, ERI1, PABPC1, LSM5, APOL2, RRP1B, FBXO46, MSI2, KMT2E-AS1,
GAK, ASCC1, ZNF529, ASAH1, CACNA1E, CNOT6, SEC23B, RASGEF1A, PEX14, WDR70, SEH1L, MCM3, PEDS1, ELP1, SMYD3, PHF6, MITD1, PSMB1, GAGE1, CASP2, EP400, MXI1, WEE1, SOCS3, EIF5,
RALBP1, DYNC1LI2, CALM1, USP36, PFKP, TGIF2, PJA2, GAR1, BCL10, UBE2D3, PHF20, CEP72, PUM3, TXLNA, LINC00667, DNMT1, RUNX1, SEPTIN8, ZNF736, RPS8, SF3A2, XYLB, TGFBR1, IMMP1L, PDK1,
ZDHHC17, PRPS2, DUS4L-BCAP29, TMED5, RIPOR3, RPL14, ATAD2, KDM5B, LINC00470, PGK1, SPIN1, SRSF9, CCNI, SNTB2, USB1, FAM204A, PTPRA, MALAT1, PUS7, THOC2, GPC5, TRAPPC14, SKI, HSPA9, PPM1E,
PSAP, ACACA, GPR158, ARF1, TRAPPC8, TMUB2, PABPC4, INPP4A, NUSAP1
